Gene set: hsa-miR-432
Species: Homo sapiens
Database: Harmonizome dataset TargetScan Predicted Nonconserved microRNA Targets
Description: microRNA 432. microRNAs (miRNAs) are short (20-24 nt) non-coding RNAs that are involved in post-transcriptional regulation of gene expression in multicellular organisms by affecting both the stability and translation of mRNAs. miRNAs are transcribed by RNA polymerase II as part of capped and polyadenylated primary transcripts (pri-miRNAs) that can be either protein-coding or non-coding. The primary transcript is cleaved by the Drosha ribonuclease III enzyme to produce an approximately 70-nt stem-loop precursor miRNA (pre-miRNA), which is further cleaved by the cytoplasmic Dicer ribonuclease to generate the mature miRNA and antisense miRNA star (miRNA*) products. The mature miRNA is incorporated into a RNA-induced silencing complex (RISC), which recognizes target mRNAs through imperfect base pairing with the miRNA and most commonly results in translational inhibition or destabilization of the target mRNA. The RefSeq represents the predicted microRNA stem-loop. [provided by RefSeq, Sep 2009] (NCBI Entrez Gene Database, 574451)
Link: http://www.targetscan.org/cgi-bin/targetscan/vert_70/targetscan.cgi?mirg=hsa-miR-432
Set type: microRNA
Association: target gene-microRNA associations predicted using nonconserved miRNA seed sequences
Measurement: association by computational motif search

Genes (425):
SBDS, KLRC4-KLRK1, MILR1, LRRC1, MRPL34, GCSH, SLC6A20, GRIA2, BPGM, ABHD15, SLCO6A1, KLRK1, SAMD9, CLEC12B, UTP23, KRTAP19-6, GNA12, KRT10, SCD, LYRM4, TMPO, COL4A5, TXLNGY, QSER1, ST8SIA1,
MFSD8, KCNA3, MCPH1, PGBD4, TP53TG3C, ZNF324B, MEAK7, TP53TG3, PDE4DIP, SLBP, LY75, TMC8, ITFG2, ZNF23, HSDL2, QSOX1, AKR1E2, GHR, TMEM223, SLC38A1, GABRA5, SYN1, TAF4B, F7, TP53TG3B,
FAM110C, HHAT, CALHM5, RFX3, CXCR6, XPNPEP2, BHMT2, MRPS14, STAT2, PLK3, ZNF155, TUBB, EDA2R, UCK2, FAM163A, ZNF280C, TMEM123, PALM2AKAP2, HYPK, NES, NUDT21, KCNIP3, SAMD4A, MPP7, TMEM242,
ARMC5, PPP1R9A, LRRC38, PDGFB, RTL4, GOSR2, NUS1, CD58, FBLN1, ARSB, TTC9, WDFY3, SLC26A2, SERPINE1, DNAJC6, SLC34A1, AGPAT4, ADCK1, LNP1, TTLL6, ARHGEF2, PHC1, DHFR, DDX11, RIPK3,
PCSK2, RABEP1, CREB5, TCERG1, TSPAN31, PRP4K, AGO4, NOL10, DCPS, CDYL, SPATA8, PRR23A, BRME1, IKBKB, PLXDC1, OR7D2, CER1, SLCO5A1, DAZ1, PVR, TEX19, INHBC, OR2H1, SERPINB9, CCSER1,
LPL, RND3, DAZ4, DAZ2, DAZ3, ZNF70, HEATR5A, SUB1, RBFOX1, RHOBTB1, DHFR2, RAD51D, KIAA0232, GNG2, CRX, SBF2, RNF150, RIC3, SCNN1A, MTRNR2L7, AP3S1, INSYN2B, RDH10, WWP2, DLX3,
CACNG7, PLD5, TYW3, CCDC174, MROH1, LRIF1, FKBP7, SPIB, FMO4, C8orf44-SGK3, FAM120AOS, PPP2R3A, ECHDC1, CCDC47, SGK3, VMA12, KIAA1671, NRM, MAML2, GRIP2, PPM1K, IDO2, UBXN4, SLFN13, PDE1C,
DNM1L, IL11, AMD1, GAD1, PRSS12, PLEKHS1, TLR7, ALDH1L2, ABL1, CARINH, STK16, GMNC, PFDN1, DDIT4, PWWP2A, TNFRSF11A, PRKAA2, GPX2, SH3PXD2B, PPP1R8, OSBPL2, ASPH, RBM26, DEFB129, ADI1,
NMRK1, CDK2AP1, HYOU1, SPANXN1, SCMH1, ARNT, CCR7, PNISR, NKX3-1, E2F3, PPM1L, PTPRF, TTC39A, BBS10, AHCYL2, SKIDA1, TYW1, RANBP6, PAPOLA, ZNF280D, PCLO, ULBP1, FABP7, TYW1B, SEMA4D,
PRR15, SMCHD1, RBM33, CD83, AXL, CATSPERT, C1RL, NEUROD1, ZNF296, ECPAS, ABCA3, THRB, CSNK1G2, DST, ERCC1, ALPL, RAB28, PDAP1, MAN1A2, CRLS1, FAM107A, SMARCD1, POLI, TSPAN12, ARMC7,
PDZD2, SLITRK2, ANGPTL7, TXNRD1, NCAPG, GGACT, RUNX2, SCN4A, CLEC3A, BTN2A1, UBAP2, ZNF92, PHF20L1, AKAP17A, C9orf57, CEP72, HIF1AN, ERCC6L2, DCAF4, TET3, C9orf40, ARSD, ATP23, CA3, B3GLCT,
RASSF4, NLRX1, BAAT, TENT5B, PLPP1, ELOC, CRIPTO, THUMPD1, DLC1, CASP14, SMIM19, ZMAT1, CYP46A1, LDB1, CD6, CD74, EDN3, PIRT, RFTN2, WNT5A, BDKRB2, HLA-DQA1, STOML1, MAPDA, CD40LG,
SRD5A3, SYN2, SLC9A8, EYA2, EIF4G3, BTBD7, SLC45A2, PAK6-AS1, SLC6A17, USP6NL, LOC253044, UTRN, FAS, HEPH, GRPR, PTPN18, NDUFA11, MRGPRF, HLA-DMB, SHC2, DGKI, LY6S-AS1, VSTM2A, HECTD3, NEBL,
ZDHHC2, TGFB3, KCTD7, GALNT15, SEL1L2, ICAM5, ATP10D, LOC100506688, FKBP14, CALCOCO2, KDELR3, TMEM229A, DCAF10, EEF2KMT, ZNF80, MCL1, CYYR1, LRRC27, SYT9, CASKIN1, YBX3, HSPA9, FKBP1A, EARS2, FAM149A,
KRTAP10-7, ARLN, CNTD1, DCAF12L1, P2RY1, H2BC18, CX3CL1, PPDPF, CDKAL1, KIF11, GOLGA7, PURA, CCSER2, DNAJB6, ZNF665, SPTLC3, ESPL1, CENPA, VPS29, CD2BP2, WDR33, B3GALT1, IKZF3, SLC6A16, PTGIR,
MTMR4, ADAM22, CDR2, NPTX2, NRCAM, ZBTB46, CA12, HTRA1, SPECC1L, USP42, DDI1, HEXA, NT5C2, DYNC1I1, PALS1, PYGO2, REV1, PSMD1, SERPINA6, CYBB, NAAA, PDE12, OSGEP, CACNG4, ZNF257,
MARCKS, PPA2, FAM110A, POMGNT1, KAZALD1, ITM2C, RAB2A, CWF19L1, ARID5B, CYB5D1, CELSR2, AGPAT5, IGFL2, ACTG2, CMKLR1, COL22A1, MYOZ1, RMND5A, FCGR3A, NCOA3, CPPED1, SET, SEC22C, SCN5A, KCNJ11
